# positive regulation of clathrin coat assembly

Organism: Gallus gallus
Source: Gene Ontology annotations
Aspect: biological process
Evidence codes: IEA electronic annotation

Any process that activates or increases the frequency, rate or extent of clathrin coat assembly.

Genes annotated directly (1):
- HIP1R (huntingtin interacting protein 1 related): involved in, IEA

Identifier: GO:1905445
Synonyms: positive regulation of clathrin cage assembly; up regulation of clathrin cage assembly; up regulation of clathrin coat assembly; up-regulation of clathrin cage assembly; up-regulation of clathrin coat assembly; upregulation of clathrin cage assembly
Parent terms: is a positive regulation of protein-containing complex assembly; is a regulation of clathrin coat assembly
Regulates: positively regulates clathrin coat assembly
